Organism: Arabidopsis thaliana
Source: Gene Ontology annotations
Aspect: molecular function
Evidence codes: IBA biological aspect of ancestor; IEA electronic annotation; ISS sequence or structural similarity

Genes annotated directly (2):
- AT2G16530 (3-oxo-5-alpha-steroid 4-dehydrogenase family protein): enables, IEA; ISS; IBA
- AT1G72590 (3-oxo-5-alpha-steroid 4-dehydrogenase family protein): enables, IEA; ISS; IBA

GO term: polyprenal reductase activity
Catalysis of the reaction: ditrans,polycis-polyprenal+ H+ + NADPH = ditrans,polycis-dolichal+ NADP.
Identifier: GO:0160198
Parent terms: is a oxidoreductase activity, acting on the CH-CH group of donors, NAD or NADP as acceptor
